Organism: Homo sapiens
Source: Harmonizome dataset Reactome Pathways 2024
Set type: pathway
Association: protein-pathway associations from curated pathways
Measurement: association by literature curation

Genes (31):
- AGO1 (argonaute RISC component 1)
- AGO2 (argonaute RISC catalytic component 2)
- AGO3 (argonaute RISC catalytic component 3)
- AGO4 (argonaute RISC component 4)
- AURKB (aurora kinase B)
- CALM1 (calmodulin 1)
- CAMK2A (calcium/calmodulin dependent protein kinase II alpha)
- CAMK2B (calcium/calmodulin dependent protein kinase II beta)
- CAMK2D (calcium/calmodulin dependent protein kinase II delta)
- CAMK2G (calcium/calmodulin dependent protein kinase II gamma)
- CAMK4 (calcium/calmodulin dependent protein kinase IV)
- CREB1 (cAMP responsive element binding protein 1)
- FOXG1 (forkhead box G1)
- GPS2 (G protein pathway suppressor 2)
- HDAC1 (histone deacetylase 1)
- HDAC2 (histone deacetylase 2)
- HDAC3 (histone deacetylase 3)
- HIPK2 (homeodomain interacting protein kinase 2)
- HTT (huntingtin)
- LBR (lamin B receptor)
- MECP2 (methyl-CpG binding protein 2)
- MOV10 (Mov10 RNA helicase)
- NCOR1 (nuclear receptor corepressor 1)
- NCOR2 (nuclear receptor corepressor 2)
- PRKACA (protein kinase cAMP-activated catalytic subunit alpha)
- SIN3A (SIN3 transcription regulator family member A)
- TBL1X (transducin beta like 1 X-linked)
- TBL1XR1 (TBL1X/Y related 1)
- TNRC6A (trinucleotide repeat containing adaptor 6A)
- TNRC6B (trinucleotide repeat containing adaptor 6B)
- TNRC6C (trinucleotide repeat containing adaptor 6C)

Gene set: Regulation of MECP2 expression and activity
Link: https://reactome.org/PathwayBrowser/#/R-HSA-9022692
